Organism: Macaca mulatta
Source: Gene Ontology annotations
Aspect: biological process
Evidence codes: IBA biological aspect of ancestor

Genes annotated directly (2):
- SLC18A2 (solute carrier family 18 member A2): involved in, IBA
- SLC18A1 (solute carrier family 18 member A1): involved in, IBA

GO term: aminergic neurotransmitter loading into synaptic vesicle
The active transport of aminergic neurotransmitters into a synaptic vesicle. This import is fuelled by an electrochemical gradient across the vesicle membrane, established by the action proton pumps.
Identifier: GO:0015842
Parent terms: is a amine transport; is a neurotransmitter loading into synaptic vesicle
